Organism: Caenorhabditis elegans
Source: WormBase phenotype annotations
Further genes annotated only to more specific terms: 1074

Genes whose perturbation gives this phenotype (61):
- acox-1.2 (Acyl-coenzyme A oxidase acox-1.2): (RNAi) WBPaper00039810
- air-2 (Aurora/IPL1-related protein kinase 2): (RNAi) WBPaper00046953
- apc-11 (Anaphase-promoting complex subunit 11): (RNAi) WBPaper00006387
- apl-1 (Amyloid-beta-like protein): (allele) WBPaper00040923
- atl-1 (Serine/threonine-protein kinase ATR;non-specific serine/threonine protein kinase): (RNAi) WBPaper00004326
- bmk-1 (Kinesin-like protein): (RNAi) WBPaper00046607
- cdc-25.1 (M-phase inducer phosphatase cdc-25.1): (RNAi) WBPaper00035591
- cdc-25.2 (M-phase inducer phosphatase;M-phase inducer phosphatase cdc-25.2): (RNAi) WBPaper00046953
- cdk-1 (Cyclin-dependent kinase 1): (RNAi) WBPaper00046953
- chk-1 (Serine/threonine-protein kinase chk-1): (RNAi) WBPaper00046953
- cls-2 (Protein CLASP-2;TOG domain-containing protein): (RNAi) WBPaper00046607
- cpg-1 (Chondroitin proteoglycan 1): (RNAi) WBPaper00004886
- cpg-2 (Chondroitin proteoglycan-2): (RNAi) WBPaper00004886
- cpl-1 (Cathepsin L-like): (RNAi) WBPaper00005099
- cyb-3 (G2/mitotic-specific cyclin-B3): (RNAi) WBPaper00046953
- cye-1 (G1/S-specific cyclin-E): (RNAi) WBPaper00046953
- cyh-1 (Cyclin-H): (RNAi) WBPaper00046953
- cyk-3 (Ubiquitin carboxyl-terminal hydrolase cyk-3): (RNAi) WBPaper00004933
- cyl-1 (Cyclin L homolog cyl-1): (RNAi) WBPaper00046953
- dib-1 (Thioredoxin-like protein): (RNAi) WBPaper00024539
- emb-1 (Anaphase-promoting complex subunit emb-1): (allele) WB:WBVar00087764; (allele) WB:WBVar00087769
- erh-2 (Enhancer of rudimentary homolog 2): (RNAi) WBPaper00006387
- gbf-1 (Golgi-specific brefeldin A-resistance guanine nucleotide exchange factor 1 homolog): (allele) WB:WBVar00251942
- gna-2 (glucosamine-phosphate N-acetyltransferase): (RNAi) WBPaper00004886
- hcp-2 (HoloCentric chromosome binding Protein): (RNAi) WBPaper00004326
- klp-16 (Kinesin motor domain-containing protein): (RNAi) WBPaper00003965
- klp-17 (Kinesin motor domain-containing protein): (RNAi) WBPaper00003965; (RNAi) WBPaper00003893
- let-324: (allele) WB:WBVar00242195
- let-92 (Serine/threonine-protein phosphatase 2A catalytic subunit): (RNAi) WBPaper00036143
- linc-30 (ncRNA): (RNAi) WBPaper00004326
- lsy-22 (STI1 domain-containing protein): (RNAi) WBPaper00036225
- mat-1 (Cell division cycle protein 27 homolog): (RNAi) WBPaper00005823
- mcm-5 (DNA replication licensing factor mcm-5): (RNAi) WBPaper00030767
- mog-5 (putative pre-mRNA-splicing factor ATP-dependent RNA helicase mog-5): (RNAi) WBPaper00003988; (RNAi) WBPaper00005023
- nhr-31 (Nuclear hormone receptor family member nhr-31): (allele) WBPaper00035075
- npp-13 (Nuclear pore protein): (RNAi) WBPaper00006202
- npp-3 (Nuclear Pore complex Protein): (RNAi) WBPaper00006202
- nxt-1 (NTF2-related export protein): (RNAi) WBPaper00005960
- pdha-1 (Pyruvate dehydrogenase E1 component subunit alpha;putative pyruvate dehydrogenase E1 component subunit alpha, mitochondrial): (RNAi) WBPaper00040893
- plk-1 (Serine/threonine-protein kinase plk-1): (RNAi) WBPaper00046953
- rad-51 (DNA repair protein RAD51 homolog): (RNAi) WBPaper00003358; (RNAi) WBPaper00005784
- rbx-1 (RING-box protein 1): (RNAi) WBPaper00006387
- rmd-1 (Regulator of microtubule dynamics protein 1): (RNAi) WBPaper00004886
- rsr-1 (PWI domain-containing protein): (RNAi) WBPaper00005023
- sep-1 (Separin homolog sep-1): (RNAi) WBPaper00005823
- smgl-1 (Neuroblastoma-amplified sequence): (RNAi) WBPaper00029295
- smgl-2 (ATP-dependent RNA helicase DHX34): (RNAi) WBPaper00029295
- spd-1 (Protein regulator of cytokinesis 1): (RNAi) WBPaper00046607
- spd-2 (Spindle-defective protein 2): (allele) WBPaper00004200
- spd-3 (Spindle defective protein 3): (allele) WBPaper00031120
- spk-1 (Serine/threonine-protein kinase spk-1): (RNAi) WBPaper00003988
- spt-16 (FACT complex subunit spt-16): (RNAi) WBPaper00046953
- sqv-5 (Chondroitin sulfate synthase sqv-5;Hexosyltransferase): (RNAi) WBPaper00005868
- stip-1 (Septin and tuftelin-interacting protein 1 homolog;Tuftelin interacting protein N-terminal domain-containing protein): (RNAi) WBPaper00029100
- syf-3 (Pre-mRNA-splicing factor Syf1/CRNKL1-like C-terminal HAT-repeats domain-containing protein): (RNAi) WBPaper00046953
- tbb-2 (Tubulin beta-2 chain): (allele) WBPaper00040126
- tlf-1 (TATA box-binding protein-like 1): (RNAi) WBPaper00004352
- tsr-1 (Xpo1 domain-containing protein): (RNAi) WBPaper00003988
- unc-37 (Transcription factor unc-37): (RNAi) WBPaper00036225
- wee-1.3 (Membrane-associated tyrosine- and threonine-specific cdc2-inhibitory kinase wee-1.3): (RNAi) WBPaper00046953
- zen-4 (Kinesin-like protein): (RNAi) WBPaper00046607

Phenotype: early embryonic lethal
Animal dies prior to the gastrulation stage of embryogenesis.
Identifier: WBPhenotype:0001100
Parent terms: is a embryonic lethal
Child terms with annotated genes: one cell arrest early emb (63); egg size defective early emb (11); asymmetric cell division defective early emb (29); spindle defective early emb (242); integrity of membranous organelles defective early emb (15); cytoplasmic appearance defective early emb (135); centrosome attachment defective early emb (5); other abnormality early emb (164); pronuclear nuclear appearance defective early emb (181); meiosis defective early emb (83); interphase entry defective early emb (6); cortical dynamics defective early emb (33); chromosome segregation variant karyomeres early emb (35); cytokinesis defective early emb (253); aster defective early emb (25); cell cycle defective early emb (324); cell cell contacts abnormal early emb (37); cell position defective early emb (22); Aba ABp division axis defective early emb (16); embryonic morphology defective early emb (13); polar body defective early emb (89); pseudocleavage defective early emb (40); egg integrity defective early emb (152); embryonic developmental delay early emb (9)
